# TAF1D

Organism: Homo sapiens
Source: miEAA, NPInter mature

microRNAs (120):
hsa-miR-103a-2-5p, hsa-miR-106a-3p, hsa-miR-106b-3p, hsa-miR-1197, hsa-miR-1251-5p, hsa-miR-1271-3p, hsa-miR-129-2-3p, hsa-miR-129-5p, hsa-miR-1298-5p, hsa-miR-130a-3p, hsa-miR-130b-3p, hsa-miR-134-5p, hsa-miR-135b-5p, hsa-miR-136-3p, hsa-miR-138-2-3p, hsa-miR-140-3p, hsa-miR-141-3p, hsa-miR-143-3p, hsa-miR-144-3p, hsa-miR-152-3p, hsa-miR-154-3p, hsa-miR-155-3p, hsa-miR-181b-3p, hsa-miR-182-3p, hsa-miR-186-3p,
hsa-miR-196b-3p, hsa-miR-199a-5p, hsa-miR-199b-5p, hsa-miR-200a-5p, hsa-miR-200b-3p, hsa-miR-200b-5p, hsa-miR-200c-3p, hsa-miR-202-3p, hsa-miR-20b-3p, hsa-miR-212-5p, hsa-miR-214-5p, hsa-miR-216a-3p, hsa-miR-217-5p, hsa-miR-22-3p, hsa-miR-221-3p, hsa-miR-223-3p, hsa-miR-224-5p, hsa-miR-23a-3p, hsa-miR-23b-3p, hsa-miR-23c, hsa-miR-25-3p, hsa-miR-28-3p, hsa-miR-301a-3p, hsa-miR-301b-3p, hsa-miR-302a-3p,
hsa-miR-302b-3p, hsa-miR-30b-3p, hsa-miR-30d-3p, hsa-miR-30e-3p, hsa-miR-3118, hsa-miR-3129-5p, hsa-miR-3139, hsa-miR-3167, hsa-miR-320b, hsa-miR-320c, hsa-miR-320d, hsa-miR-323a-3p, hsa-miR-329-3p, hsa-miR-330-3p, hsa-miR-335-3p, hsa-miR-33a-3p, hsa-miR-33b-3p, hsa-miR-342-3p, hsa-miR-361-3p, hsa-miR-362-5p, hsa-miR-363-5p, hsa-miR-3666, hsa-miR-367-3p, hsa-miR-3681-3p, hsa-miR-370-3p,
hsa-miR-371a-3p, hsa-miR-374a-3p, hsa-miR-374b-3p, hsa-miR-376c-3p, hsa-miR-377-3p, hsa-miR-379-3p, hsa-miR-382-3p, hsa-miR-382-5p, hsa-miR-384, hsa-miR-409-5p, hsa-miR-4262, hsa-miR-429, hsa-miR-4295, hsa-miR-431-3p, hsa-miR-431-5p, hsa-miR-433-3p, hsa-miR-4429, hsa-miR-450a-1-3p, hsa-miR-452-3p, hsa-miR-454-3p, hsa-miR-455-3p, hsa-miR-4644, hsa-miR-4676-3p, hsa-miR-4770, hsa-miR-4782-5p,
hsa-miR-485-3p, hsa-miR-486-3p, hsa-miR-489-3p, hsa-miR-493-5p, hsa-miR-495-3p, hsa-miR-519d-3p, hsa-miR-520f-3p, hsa-miR-526b-3p, hsa-miR-532-3p, hsa-miR-5688, hsa-miR-582-3p, hsa-miR-6088, hsa-miR-6884-5p, hsa-miR-7153-5p, hsa-miR-892c-3p, hsa-miR-9-5p, hsa-miR-92a-1-5p, hsa-miR-92b-3p, hsa-miR-93-3p, hsa-miR-96-5p
